TERAZOSIN
Homo sapiens, Probes & Drugs

Targets (32):
- ADRA1D (adrenoceptor alpha 1D): antagonist; biochemical pActivity 8.15; cellular pActivity 8.08
- GLA (galactosidase alpha): biochemical pActivity 4.47
- KCNH7 (potassium voltage-gated channel subfamily H member 7): inhibitor
- KDM4E (lysine demethylase 4E): biochemical pActivity 4.57
- SMN1 (survival of motor neuron 1, telomeric): biochemical pActivity 5.4
- OPRK1 (opioid receptor kappa 1): biochemical pActivity 5.63
- KCNH6 (potassium voltage-gated channel subfamily H member 6): inhibitor
- ADRA1B (adrenoceptor alpha 1B): antagonist; biochemical pActivity 8.35; cellular pActivity 8.84
- HSD17B10 (hydroxysteroid 17-beta dehydrogenase 10): biochemical pActivity 4.5
- HTT (huntingtin): biochemical pActivity 5.35
- GAA (alpha glucosidase): biochemical pActivity 4.47
- ADRA2B (adrenoceptor alpha 2B): biochemical pActivity 6.96; cellular pActivity 6.54
- ADRA2C (adrenoceptor alpha 2C): biochemical pActivity 6.67; cellular pActivity 5.64
- ABCC4 (ATP binding cassette subfamily C member 4 (PEL blood group)): cellular pActivity 4.43
- MAPK1 (mitogen-activated protein kinase 1): biochemical pActivity 4.9
- ALDH1A1 (aldehyde dehydrogenase 1 family member A1): biochemical pActivity 4.55
- KMT2A (lysine methyltransferase 2A): biochemical pActivity 4.95
- OPRM1 (opioid receptor mu 1): biochemical pActivity 5.52
- KCNH2 (potassium voltage-gated channel subfamily H member 2): inhibitor; biochemical pActivity 4.75
- FBXO3 (F-box protein 3): biochemical pActivity 4.8
- TGFB1 (transforming growth factor beta 1): inducer
- ADRA1A (adrenoceptor alpha 1A): antagonist; biochemical pActivity 8.05; cellular pActivity 6.9
- HPGD (15-hydroxyprostaglandin dehydrogenase): biochemical pActivity 4.55
- DRD1 (dopamine receptor D1): biochemical pActivity 4.55
- LMNA (lamin A/C): biochemical pActivity 6.95
- AMPC: biochemical pActivity 4.45
- FFP: biochemical pActivity 4.25
- ADRA2A (adrenoceptor alpha 2A): biochemical pActivity 5.43; cellular pActivity 5.08
- NFO: biochemical pActivity 6.5
- ACHE (acetylcholinesterase (Yt blood group)): biochemical pActivity 4.64
- MEN1 (menin 1): biochemical pActivity 4.95
- SLC22A1 (solute carrier family 22 member 1): biochemical pActivity 7.5; cellular pActivity 4.62
